Organism: Saccharomyces cerevisiae S288C
Source: Saccharomyces Genome Database phenotype annotations

Genes whose perturbation gives this phenotype (1):
- SIR2 (NAD-dependent histone deacetylase SIR2): null, classical genetics, nonfermentable carbon source, decreased doubling time in ethanol, but no difference in glucose PMID:23159490

Phenotype: growth in exponential phase: increased rate (ethanol)
Parent terms: is a growth in exponential phase: increased rate
